Organism: Homo sapiens
Source: miEAA, NPInter mature

microRNAs (1):
- hsa-miR-877-3p

microRNA set: WBP11
